Organism: Homo sapiens
Source: Harmonizome dataset DisGeNET Gene-Disease Associations
Set type: disease
Association: gene-disease associations curated from genetic association studies
Measurement: genetic association by data aggregation from genome-wide association and other genetic association studies

Genes (2):
- SLCO5A1 (solute carrier organic anion transporter family member 5A1)
- SULF1 (sulfatase 1)

Gene set: Mesomelia-Synostoses Syndrome
Mesomelia-Synostoses syndrome (MSS) is a syndromal osteochondrodysplasia due to a contiguous gene deletion syndrome, characterized by progressive bowing of forearms and forelegs leading to mesomelia, progressive intracarpal or intratarsal bone fusion and fusion of metacarpal bones with proximal phalanges, ptosis, hypertelorism, abnormal soft palate, congenital heart defect, and ureteral anomalies. (Orphanet Rare Disease Ontology, Orphanet_2496)
Link: https://www.disgenet.org/browser/0/1/0/C1838162
